Organism: Rattus norvegicus
Source: Rat Genome Database disease ontology annotations
Evidence codes: ISO sequence orthology

Genes annotated directly (6):
- Oxtr (oxytocin receptor): susceptibility, ISO PMID:22008269; ISO PMID:26250573
- Fosb (FosB proto-oncogene, AP-1 transcription factor subunit): ISO from CTD PMID:18539927
- Prl (prolactin): ISO PMID:2720017
- Chchd10 (coiled-coil-helix-coiled-coil-helix domain containing 10): ISO from ClinVar PMID:24934289
- Drd3 (dopamine receptor D3): ISO from CTD PMID:17332411
- Drd2 (dopamine receptor D2): ISO from CTD PMID:17332411

Further genes annotated to more specific terms (11):
Slitrk1, Prss12, Maoa, Drd4, Ptch1, Cpap, Comt, Hoxb8, Pcdh19, Mto1, Htr2a

Disease: impulse control disorder
A disease of mental health that involves a failure to resist an impulsive act or behaviour that may be harmful to self or others.
Identifier: DOID:10937
Synonyms: disruptive, impulse control, and conduct disorders
Parent terms: is a disease of mental health
Child terms with annotated genes: trichotillomania (7); Brunner syndrome (1); pathological gambling (4); intermittent explosive disorder (1)
